# Marsili syndrome

Organism: Danio rerio
Source: Alliance of Genome Resources disease annotations
Evidence codes: IEA electronic annotation

A syndrome that is characterized by a lowered ability to sense pain, to experience temperature, and to sweat and that has material basis in heterozygous mutation in the ZFHX2 gene on chromosome 14q11.

Associated genes (1):
- zfhx2 (zinc finger homeobox 2): implicated via orthology, IEA based on ZFHX2 (Hsa), Zfhx2 (Mmu)

Identifier: DOID:0081075
Synonyms: Congenital Analgesia, Autosomal Dominant; Indifference to Pain, Congenital, Autosomal Dominant; INSENSITIVITY TO PAIN, CONGENITAL, AUTOSOMAL DOMINANT; MARSIS
Parent terms: is a hereditary sensory and autonomic neuropathy; is a autosomal dominant disease; is a Congenital Pain Insensitivity
